# positive regulation of fibroblast apoptotic process

Organism: Homo sapiens
Source: Gene Ontology annotations
Aspect: biological process
Evidence codes: IBA biological aspect of ancestor; IDA direct assay; IEA electronic annotation; IMP mutant phenotype; ISS sequence or structural similarity

Any process that activates or increases the frequency, rate or extent of fibroblast apoptotic process.

Genes annotated directly (8):
- MIR181B1 (microRNA 181b-1): involved in, ISS (part of cellular response to tumor necrosis factor)
- STK17B (serine/threonine kinase 17b): involved in, IMP PMID:9786912; IBA; IEA
- SFRP1 (secreted frizzled related protein 1): involved in, IDA PMID:14581477
- TP63 (tumor protein p63): involved in, IDA PMID:9774969
- BTG1 (BTG anti-proliferation factor 1): involved in, IMP PMID:9690562
- PRDM11 (PR/SET domain 11): involved in, IDA PMID:25499759
- STK17A (serine/threonine kinase 17a): involved in, IMP PMID:9786912; IBA; IEA
- BCL2L11 (BCL2 like 11): involved in, IDA PMID:11997495

Identifier: GO:2000271
Parent terms: is a positive regulation of apoptotic process; is a regulation of fibroblast apoptotic process
Regulates: positively regulates fibroblast apoptotic process
